# U5 snRNA binding (GO:0030623)

Organism: Mus musculus
Source: miEAA, GO Annotations indirect mature

microRNAs (4):
- mmu-miR-125b-1-3p
- mmu-miR-136-5p
- mmu-miR-181a-5p
- mmu-miR-223-3p
